# Peripheral axonal degeneration

Organism: Homo sapiens
Source: Human Phenotype Ontology gene annotations

Progressive deterioration of peripheral axons.

Genes with this phenotype in their diseases (12):
- ABCD1 (ATP binding cassette subfamily D member 1): Adrenomyeloneuropathy (ORPHA:139399, very frequent)
- APTX (aprataxin): ataxia, early-onset, with oculomotor apraxia and hypoalbuminemia (OMIM:208920)
- CTDP1 (CTD phosphatase 1): congenital cataracts-facial dysmorphism-neuropathy syndrome (OMIM:604168)
- DNM2 (dynamin 2): Charcot-Marie-Tooth disease dominant intermediate B (OMIM:606482)
- GDAP1 (ganglioside induced differentiation associated protein 1): Charcot-Marie-Tooth disease, axonal, with vocal cord paresis, autosomal recessive (OMIM:607706); Charcot-Marie-Tooth disease type 4A (OMIM:214400); Autosomal recessive Charcot-Marie-Tooth disease with hoarseness (ORPHA:101097, very frequent)
- GJB1 (gap junction protein beta 1): Charcot-Marie-Tooth disease X-linked dominant 1 (OMIM:302800)
- IGHMBP2 (immunoglobulin mu DNA binding protein 2): autosomal recessive distal spinal muscular atrophy 1 (OMIM:604320)
- LRSAM1 (leucine rich repeat and sterile alpha motif containing 1): Charcot-Marie-Tooth disease axonal type 2P (OMIM:614436)
- SEPTIN9 (septin 9): amyotrophic neuralgia (OMIM:162100)
- SETX (senataxin): amyotrophic lateral sclerosis type 4 (OMIM:602433)
- SH3TC2 (SH3 domain and tetratricopeptide repeats 2): Charcot-Marie-Tooth disease type 4C (OMIM:601596)
- TTC19 (tetratricopeptide repeat domain 19): mitochondrial complex III deficiency nuclear type 2 (OMIM:615157, 3/4)

Further genes annotated to more specific terms (218):
HK1, CYP2U1, UBTF, JPH1, MT-TQ, IFRD1, NDRG1, TDP1, TRPV4, KCNJ10, IARS2, PNPLA6, KARS1, MT-ATP6, RFC1, SPG11, COX20, RTN2, ERCC6, HNRNPA1, BIN1, WDR48, MT-CO1, XRCC4, MT-TS1,
VRK1, SCO2, MPZ, DHX16, CYP27A1, SPG7, REEP1, MT-ND1, NEFH, DHX9, HSPB1, SLC25A21, NEUROG1, MOCS2, PRPS1, INS, MT-TW, ATL3, KIF1A, VPS41, ELOVL4, PIGB, TFG, ATL1, TUBB3,
ERBB2, SPTBN4, ACOX1, FLRT1, VPS13D, RNU4-2, KRAS, HARS1, C19orf12, SAMD9L, HEXB, MT-CO2, MFN2, SPTLC2, HMBS, RRM2B, SLC25A4, PLOD1, GMPPA, PLA2G6, ABCA1, ARHGAP19, NEMF, AGTPBP1, SHMT2,
MT-TH, UBQLN2, ATP13A2, MT-ND5, VWA1, XK, NEFL, ATP1A3, POLG, MT-TL1, ERCC8, KCNJ11, VPS13A, MICU1, SURF1, GBA2, AIFM1, CTSD, FXN, PLXNA1, RNF170, GNB2, RRM1, COASY, WFS1,
ASCC1, FGF14, MOCS1, VCP, RCC1, SPTAN1, PEX10, TRAPPC11, LAMA2, TNXB, MAP2K1, RNF220, MTMR14, EXOSC3, HSPB8, PLD3, DGUOK, RYR1, SYNE1, MCM3AP, AARS1, TWNK, RPS6KC1, KLHL9, TRIM2,
ALDH18A1, EEFSEC, SLC12A6, RAB7A, HINT1, FIG4, PIK3R5, COG8, INF2, SPTLC1, KPNA3, MT-CO3, KCNK9, LIG3, DCAF8, WARS1, TTR, TYMP, MPV17, OPA1, PIEZO2, MT-TS2, GAN, UCHL1, POLG2,
RETREG1, MARS1, GJC2, NGLY1, PLEKHG4, GNB4, LMNA, MT-TE, HNRNPA2B1, TYROBP, TBCD, GLE1, FBLN5, GBE1, IBA57, ABCC8, SLC25A19, ATP11A, EXOSC9, PRICKLE1, MT-TF, ELOVL5, EXOSC8, COA7, MORC2,
MT-ND6, PTRHD1, GBF1, SLC25A46, NAGA, DARS2, PSAP, TREM2, MYF6, DYNC1H1, MT-ND4, TOP3A, YARS1, TBCE, ZFYVE26, PMP22, TRIP4, SERPING1, CAPRIN1, DDHD1, KLC2, STAT3, ATAD3A, BAG3, MTRFR,
PDX1, MME, ADPRS, GCK, FDXR, FLVCR1, AAAS, KIF5A, CCT5, ATXN3, BRAF, AMPD2, CAPN1, TK2, AFG3L2, MAP2K2, KIF1B, TXN2

Identifier: HP:0000764
Parent terms: is a Abnormal peripheral nervous system morphology
Child terms with annotated genes: Axonal degeneration/regeneration (8); Peripheral axonal atrophy (4); Axonal loss (21); Axonal regeneration (7); Peripheral axonal neuropathy (197); Axonal degeneration (23)
